microRNA: cfa-miR-545
Species: Canis lupus familiaris
Database: miRDB v6.0
Method: targets predicted by MirTarget, scored from 50 to 100; a score above 80 is most likely real

Predicted targets, score 80 to 90 (107):
FOXN2 TRAPPC6B SPDL1 KCNH7 ABCC2 PHF20L1 G3BP1 AMMECR1 OLFM3 UBP1 TMED9 LRRC2 SMIM11 TMEM68 PRICKLE2 LMBR1 KCNA3 PTPRR ARHGEF12 LRRTM2 ELOVL5 SLC6A6 DDX3X PHF3 MOGAT3
COL6A1 VPS26A SMOX NAV2 SEPTIN2 ZMYND11 HIVEP1 MAN1A1 YWHAE ELK3 HBS1L NUDT13 TM9SF3 BEND2 AAR2 FGF10 MORC3 OSBPL10 TWNK ZBTB39 SNAP91 ZNF182 CCT8 PRKCE DNAJC7
SMARCE1 FMO3 BOLL BAZ1A IMMT EIF2S1 CUL9 SNRNP25 SNX31 PTAR1 RO60 ZNF454 RNF111 FGD5 SAAL1 PI15 MYCT1 PNPLA8 SDCBP FRK DDX31 LPCAT2 TNKS2 RPE FNBP1L
DUSP8 ARF4 NEGR1 ACTR5 HOOK3 PPA2 HCFC2 ATXN1 CLCC1 LFNG DR1 IBTK RPL10L HSPA9 PDK4 HYCC2 FAF2 PLAAT1 PIK3AP1 PHF6 ITM2C AKAP6 DNAJC28 DMD ISCA1
GAB1 EQTN SUN1 NOVA1 EVI5 BMI1 RNFT1

Predicted targets, score 90 to 100 (46):
CNTN1, VPS50, SETD2, SLC33A1, PLEKHO2, TBC1D1, MTHFD2, NDUFB6, PDE6A, GOLGA1, NUBPL, MAPK6, NBEAL1, UBE2D1, JCHAIN, EDIL3, LSM10, LPL, RABGAP1L, TRAPPC8, STX11, TMED10, MAPK8, STX16, CBLL1,
TMEM33, TOR4A, TJAP1, SMIM14, CEP162, GDA, MBNL1, ATP10B, CDS1, CHD9, SPRED2, NUFIP2, MOB1A, ANKS1A, RAP2A, CNOT6, FAT1, GFRA1, METTL4, CSDE1, SC5D

Transcript models since retired from RefSeq, score 80 or more (274):
XM_014115593, XM_014106546, XM_005638868, XM_005626166, XM_844084, XM_014118018, XM_003433722, XM_014110049, XM_005622962, XM_014108600, XM_014110390, XM_005617014, XM_014114783, XM_005629406, XM_014114988, XM_014106390, XM_014107422, XM_005626165, XM_014106485, XM_005640601, XM_005638782, XM_005632294, XM_014115836, XM_014120152, XM_014113358,
XM_857256, XM_005637123, XM_005624531, XM_014120151, XM_014106486, XM_005622969, XM_005638783, XM_014115176, XM_014118466, XM_005623027, XM_005634584, XM_005631991, XM_005638785, XM_014110048, XM_005638869, XM_014111342, XM_535940, XM_014115502, XM_014115592, XM_005627569, XM_003435075, XM_014109548, XM_005618605, XM_014120046, XM_014108463,
XM_014117769, XM_535498, XM_014111041, XM_005618608, XM_014110046, XM_005638057, XM_014109247, XM_005627571, XM_014120795, XM_005639846, XM_005621919, XM_014106401, XM_005627015, XM_005640991, XM_014111761, XM_014122014, XM_014106394, XM_014107420, XM_005638465, XM_014116837, XM_014115835, XM_535898, XM_014116593, XM_014110615, XM_014111762,
XM_014109789, XM_005641030, XM_014117770, XM_005634327, XM_005640177, XM_005641032, XM_003434132, XM_014118016, XM_014111664, XM_532888, XM_014108899, XM_014111764, XM_014116976, XM_014110762, XM_014115841, XM_544163, XM_014109360, XM_014122778, XM_014116977, XM_005627573, XM_014106405, XM_005637124, XM_005631768, XM_536248, XM_014110564,
XM_014109547, XM_014118019, XM_005638780, XM_014114350, XM_005641037, XM_005625370, XM_014106389, XM_005617565, XM_014116973, XM_534229, XM_014121521, XM_014115485, XM_014117613, XM_005634581, XM_014118123, XM_014111346, XM_005632117, XM_531939, XM_534811, XM_014111578, XM_014122561, XM_014111979, XM_857300, XM_014110389, XM_014109790,
XM_005618609, XM_014112886, XM_005636510, XM_538284, XM_014110761, XM_005637126, XM_014119734, XM_845605, XM_005626639, XM_014120153, XM_005627014, XM_005626638, XM_014111581, XM_005618606, XM_014111343, XM_014120400, XM_014110566, XM_014121406, XM_014108464, XM_005625371, XM_014107161, XM_005624991, XM_536491, XM_005639853, XM_014111344,
XM_014109043, XM_014119766, XM_014109324, XM_014114785, XM_005627570, XM_005634582, XM_014111326, XM_005618610, XM_014121060, XM_005634583, XM_014107421, XM_846737, XM_014110864, XM_014109406, XM_014116974, XM_005626285, XM_005637122, XM_005627244, XM_005627239, XM_005621207, XM_005627574, XM_014109405, XM_005618863, XM_005640037, XM_005640183,
XM_014111579, XM_014109248, XM_005637125, XM_534537, XM_014116980, XM_014121014, XM_014110764, XM_845865, XM_005628857, XM_005623202, XM_014121013, XM_014107742, XM_855324, XM_014120150, XM_014120147, XM_005639852, XM_014106396, XM_014122562, XM_014117619, XM_005640038, XM_014107705, XM_014117229, XM_005634577, XM_014111580, XM_014113041,
XM_014117612, XM_005638462, XM_014110169, XM_005627243, XM_014111347, XM_014112633, XM_005634579, XM_005627242, XM_014109791, XM_005641038, XM_005624676, XM_005634246, XM_543801, XM_005637762, XM_537067, XM_014107423, XM_005618607, XM_005621922, XM_014117896, XM_014111577, XM_005627588, XM_861130, XM_005626636, XM_857314, XM_014112634,
XM_014110563, XM_005640258, XM_014119025, XM_005640040, XM_005634585, XM_859534, XM_014106484, XM_014111576, XM_538668, XM_014118131, XM_014120148, XM_014120337, XM_014113234, XM_005637119, XM_014115486, XM_005617015, XM_014111763, XM_005621211, XM_014115842, XM_544969, XM_014111327, XM_014111349, XM_005627384, XM_544246, XM_005634586,
XM_005619236, XM_005641029, XM_014111039, XM_005638154, XM_014117069, XM_014109096, XM_014117771, XM_005638463, XM_014116975, XM_014114782, XM_014118639, XM_005637120, XM_005621925, XM_005638460, XM_014118017, XM_014118458, XM_014112357, XM_005621901, XM_005616833, XM_014118640, XM_014108462, XM_014110567, XM_544702, XM_005638464
